Kinase: WNK1 (WNK lysine deficient protein kinase 1)
Species: Homo sapiens
Database: KEA3, STRING.bind library
Content: physical partners from STRING

Interacting proteins (6):
AAK1, LINGO1, STK39, PLEC, MAP3K15, KLHL3
